# CoA-transferase activity

Organism: Dictyostelium discoideum
Source: Gene Ontology annotations
Aspect: molecular function
Evidence codes: IBA biological aspect of ancestor; IEA electronic annotation

Catalysis of the transfer of a coenzyme A (CoA) group from one compound (donor) to another (acceptor).

Genes annotated directly (3):
- oxct (3-oxoacid CoA-transferase): enables, IEA
- DDB_G0287519 (acetyl-coA hydrolase): enables, IEA
- DDB_G0269880 (CAIB/BAIF family protein): enables, IBA

Identifier: GO:0008410
Parent terms: is a transferase activity, transferring sulphur-containing groups
Child terms with annotated genes: succinyl-CoA:3-oxo-acid CoA-transferase activity (1); acetate CoA-transferase activity (1)
